# pontocerebellar hypoplasia type 10

Organism: Saccharomyces cerevisiae S288C
Source: Alliance of Genome Resources disease annotations
Evidence codes: IEA electronic annotation

A pontocerebellar hypoplasia that is characterized by severe developmental delays, progressive microcephaly, spasticity and seizure, has material basis in autosomal recessive inheritance of mutation in the CLP1 gene.

Associated genes (1):
- CLP1 (cleavage polyadenylation factor subunit CLP1): implicated via orthology, IEA based on CLP1 (Hsa), Clp1 (Mmu), cbc (Dme)

Identifier: DOID:0060279
Synonyms: PCH10
Parent terms: is a pontocerebellar hypoplasia
